# THYN1 (thymocyte nuclear protein 1)

Organism: Homo sapiens
Source: ChEA3 tissue library, osteoblast
Content: genes co-expressed with the factor in samples of this tissue

Co-expressed genes (300):
BEX2, RNASEH2C, ENHO, ECSCR, GPR87, RPA3, RPS18, VAMP5, TREM2, PFDN5, DEFT1P, ZNHIT3, UQCRQ, NAA38, TMEM256, CNFN, MRPL52, DEFA1, CCDC63, ATP5MG, SMIM26, RNF181, PI3, MRPL46, COPS9,
RPS29, NDUFA13, COA3, CKS2, COX5B, NDUFB11, B9D1, RPL39L, UXT, DMAC1, APOC1, PHPT1, FAM241B, MRPL22, NDUFA3, UQCRH, PNKD, COX6A1, SNRPD2, UQCC2, POLR1H, NDUFA2, SPA17, ZMAT5, RPL32,
ZSWIM7, HINT2, GADD45GIP1, RP11-452G18.2, PTTG1, RPP25L, COA4, TIMM8B, RPL30, IFI27, PARD6A, HSCB, NDUFB7, NFU1, TUSC2, MRPL16, CDKN2A, TMEM160, MRPL27, COX4I1, ELOB, DCXR, PPIH, LAMTOR4, RPP30,
MRPL11, RBMX2, UQCR10, PSME2, COX14, NUDT5, RPL41, MEA1, RANGRF, NTHL1, STRA13, AC241585.1, MRPL53, DDT, SCAND1, SNAPIN, TRAPPC2L, POLR2H, STX8, BCL2A1, PFDN4, SNRPG, RPL37A, MRPL54, TMEM14B,
RXRG, CRYBG2, MRPS23, PECAM1, ISG20, NUP37, PSMA2, EXOSC1, ATP5PD, RPL29, PSPHP1, EMC9, LAGE3, NDUFS6, RPL39, IFI27L1, MRPL51, RPS15A, HINT1, MESP1, ROMO1, SURF2, ZSCAN16, NDUFB10, CENPM,
COA5, SPATA24, COX7B, NDUFV2, SCNM1, HAUS1, CHMP5, LSM3, TOMM5, RPL38, CCL11, TNNI3, CWC15, PQBP1, MRPL57, PSMB10, PLAAT4, TOMM6, SAC3D1, UQCC3, SARNP, COX6B1, CHCHD5, CSF2, MRPL23,
POLR2F, H2AC25, COX7A2, DPY30, MYL6B, SF3B5, SERPINB4, MRPS22, RPS17, GCHFR, POLR2I, RBP7, CCL3, H2BC9, S100A8, AC245100.1, RPL35A, CKLF, PHF5A, UBL5, C19orf53, RGS10, SURF1, UBXN1, RPS21,
MRPL33, SIVA1, RBX1, FAU, RPL24, RPL34, SNRPC, BOLA2B, RHEBL1, COX7C, ELP5, RPP21, SMDT1, BID, RPL21, XTBD1, MRPL28, ACOT8, MRPL34, HMSD, TRIAP1, ITGB3BP, OIP5, NDUFB4, BLOC1S1,
TEN1, PCLAF, RPL23AP42, MRPS21, TMEM14C, COA1, CENPQ, CCM2L, DUT, IGBP1, DPM3, TTC1, FMC1, LYRM4, KRABD1, NEDD8, ATP5MF, CIAO2A, DNPH1, BAD, PFDN6, MRPL14, ITGA2B, HIGD2A, CRLF2,
NDUFB9, USE1, MIF, RPL31, GLS2, CH17-472G23.2, ZNF593, NAXE, PAM16, NDUFA11, MRPL1, MRPS11, ASRGL1, LSM6, MRPL40, KRT78, POLE4, RPS15, ISG15, DRC12, TP53I3, TNFSF10, MRPS15, POP4, NDUFA1,
CIAO2B, PTRHD1, AC012314.1, AC012314.2, AC012314.3, AC012314.4, AC012314.5, AC012314.6, NDUFS8, TZMP1, COX8A, CLNS1A, FAM229B, C12orf57, PXMP2, CKS1B, ATP5MC1, AQP5, RPL26L1, RPS2P46, MRPL41, ISCA2, DGCR6L, TMEM52, KHDC1,
ARL6IP4, C16orf95, TBCA, GON7, MACROD1, RPL14P1, RPS13, CLPSL1, NDUFB5, NTPCR, DGUOK, TMEM258, BATF3, POLR1D, PSMB1, EMC3-AS1, RPS23, H2AJ, NDUFB6, RP11-345J4.5, ANAPC11, PEX39, RPS19, IFI27L2, RPS11
